Phenotype: resistance to chemicals: decreased (dibenziodolium)
Species: Saccharomyces cerevisiae S288C
Database: Saccharomyces Genome Database phenotype annotations
Parent terms: is a resistance to chemicals: decreased

Genes whose perturbation gives this phenotype (2):
- BRE1 (E3 ubiquitin-protein ligase BRE1): null, large-scale survey PMID:10407277
- RCY1 (Rcy1p): null, large-scale survey PMID:10407277
